Organism: Rattus norvegicus
Source: Gene Ontology annotations
Aspect: biological process
Evidence codes: IDA direct assay; IEA electronic annotation; IMP mutant phenotype; ISO sequence orthology; ISS sequence or structural similarity

Genes annotated directly (6):
- Gas6 (growth arrest specific 6): involved in, ISS; IEA; ISO
- Mir101-2 (microRNA 101-2): involved in, IDA (part of cellular response to hypoxia; occurs in fibroblast of cardiac tissue; happens during transforming growth factor beta receptor signaling pathway) PMID:26055514
- Mir101a (microRNA 101a): involved in, IDA (part of cellular response to hypoxia; occurs in fibroblast of cardiac tissue; happens during transforming growth factor beta receptor signaling pathway) PMID:26055514
- Mir21 (microRNA 21): involved in, IDA PMID:29084974
- Sfrp1 (secreted frizzled-related protein 1): involved in, ISO
- Sirt1 (sirtuin 1): involved in, IMP PMID:23479127

Genes annotated directly: acts upstream of or within, ISO (5):
- Pik3ca (phosphatidylinositol-4,5-bisphosphate 3-kinase, catalytic subunit alpha)
- Cfdp1 (chromatin remodeling protein CFDP1)
- Ddias (DNA damage-induced apoptosis suppressor)
- Pik3cg (phosphatidylinositol-4,5-bisphosphate 3-kinase, catalytic subunit gamma)
- Chd8 (chromodomain helicase DNA binding protein 8)

GO term: negative regulation of fibroblast apoptotic process
Any process that stops, prevents or reduces the frequency, rate or extent of fibroblast apoptotic process.
Identifier: GO:2000270
Parent terms: is a negative regulation of apoptotic process; is a regulation of fibroblast apoptotic process
Regulates: negatively regulates fibroblast apoptotic process
